nose morphogenesis (GO:0043585)
Homo sapiens, miEAA, GO Annotations indirect mature

microRNAs (213):
hsa-let-7b-5p hsa-miR-106b-5p hsa-miR-1205 hsa-miR-1227-5p hsa-miR-1245b-3p hsa-miR-125a-3p hsa-miR-127-3p hsa-miR-128-1-5p hsa-miR-128-2-5p hsa-miR-1301-3p hsa-miR-1301-5p hsa-miR-133b hsa-miR-140-3p hsa-miR-148b-3p hsa-miR-149-5p hsa-miR-155-5p hsa-miR-1587 hsa-miR-15a-5p hsa-miR-15b-5p hsa-miR-16-5p hsa-miR-17-5p hsa-miR-181b-2-3p hsa-miR-181b-3p hsa-miR-185-3p hsa-miR-1908-5p
hsa-miR-1909-3p hsa-miR-194-3p hsa-miR-195-5p hsa-miR-196a-5p hsa-miR-200c-3p hsa-miR-203b-3p hsa-miR-20a-5p hsa-miR-20b-5p hsa-miR-2110 hsa-miR-221-3p hsa-miR-23a-5p hsa-miR-23b-5p hsa-miR-2467-3p hsa-miR-25-5p hsa-miR-3119 hsa-miR-3136-5p hsa-miR-3138 hsa-miR-3147 hsa-miR-3148 hsa-miR-3151-5p hsa-miR-3154 hsa-miR-3180 hsa-miR-3180-3p hsa-miR-3183 hsa-miR-3186-3p
hsa-miR-3187-3p hsa-miR-3196 hsa-miR-340-5p hsa-miR-342-5p hsa-miR-34a-5p hsa-miR-34c-5p hsa-miR-3620-5p hsa-miR-3670 hsa-miR-3678-3p hsa-miR-3680-3p hsa-miR-3689d hsa-miR-369-3p hsa-miR-371a-5p hsa-miR-371b-5p hsa-miR-372-5p hsa-miR-373-5p hsa-miR-374a-5p hsa-miR-374b-3p hsa-miR-374c-5p hsa-miR-378a-3p hsa-miR-3942-3p hsa-miR-3973 hsa-miR-424-5p hsa-miR-4255 hsa-miR-4260
hsa-miR-4265 hsa-miR-4271 hsa-miR-4277 hsa-miR-4282 hsa-miR-4283 hsa-miR-4296 hsa-miR-4311 hsa-miR-4322 hsa-miR-433-5p hsa-miR-4420 hsa-miR-4425 hsa-miR-4435 hsa-miR-4439 hsa-miR-4462 hsa-miR-4467 hsa-miR-4480 hsa-miR-4489 hsa-miR-4492 hsa-miR-4498 hsa-miR-449a hsa-miR-449b-5p hsa-miR-450b-5p hsa-miR-452-5p hsa-miR-4524a-5p hsa-miR-4524b-5p
hsa-miR-4537 hsa-miR-455-3p hsa-miR-4656 hsa-miR-4664-5p hsa-miR-4667-5p hsa-miR-4671-5p hsa-miR-4675 hsa-miR-4676-3p hsa-miR-4693-3p hsa-miR-4699-3p hsa-miR-4700-5p hsa-miR-4701-5p hsa-miR-4708-3p hsa-miR-4723-3p hsa-miR-4725-3p hsa-miR-4741 hsa-miR-4747-5p hsa-miR-4752 hsa-miR-4767 hsa-miR-4800-5p hsa-miR-484 hsa-miR-486-3p hsa-miR-497-5p hsa-miR-5001-5p hsa-miR-5002-3p
hsa-miR-5002-5p hsa-miR-503-5p hsa-miR-506-3p hsa-miR-507 hsa-miR-5100 hsa-miR-5196-5p hsa-miR-519d-3p hsa-miR-520g-3p hsa-miR-520h hsa-miR-524-3p hsa-miR-525-3p hsa-miR-548ac hsa-miR-548ae-3p hsa-miR-548ah-3p hsa-miR-548aj-3p hsa-miR-548am-3p hsa-miR-548ao-3p hsa-miR-548aq-3p hsa-miR-548at-3p hsa-miR-548ay-3p hsa-miR-548bb-3p hsa-miR-548d-3p hsa-miR-548h-3p hsa-miR-548j-3p hsa-miR-548l
hsa-miR-548n hsa-miR-548s hsa-miR-548x-3p hsa-miR-548z hsa-miR-552-3p hsa-miR-557 hsa-miR-558 hsa-miR-564 hsa-miR-5701 hsa-miR-584-3p hsa-miR-588 hsa-miR-590-3p hsa-miR-6132 hsa-miR-6134 hsa-miR-616-5p hsa-miR-627-3p hsa-miR-646 hsa-miR-6499-3p hsa-miR-6502-5p hsa-miR-6505-5p hsa-miR-6507-3p hsa-miR-651-3p hsa-miR-6516-5p hsa-miR-653-3p hsa-miR-655-3p
hsa-miR-663a hsa-miR-6722-3p hsa-miR-6760-3p hsa-miR-6769b-3p hsa-miR-6770-5p hsa-miR-6780b-5p hsa-miR-6781-5p hsa-miR-6787-5p hsa-miR-6793-5p hsa-miR-6796-3p hsa-miR-6814-3p hsa-miR-6816-5p hsa-miR-6820-5p hsa-miR-6829-5p hsa-miR-6833-5p hsa-miR-6836-5p hsa-miR-6838-5p hsa-miR-6847-5p hsa-miR-6851-5p hsa-miR-6853-5p hsa-miR-6872-5p hsa-miR-711 hsa-miR-7111-3p hsa-miR-7112-5p hsa-miR-7151-3p
hsa-miR-7158-3p hsa-miR-744-5p hsa-miR-7515 hsa-miR-762 hsa-miR-8089 hsa-miR-892c-3p hsa-miR-92a-3p hsa-miR-92b-3p hsa-miR-93-5p hsa-miR-936 hsa-miR-943 hsa-miR-9500 hsa-miR-99a-5p
